microRNA set: FBLN5
Species: Homo sapiens
Database: miEAA, miRTarBase mature

microRNAs (16):
- hsa-miR-128-3p
- hsa-miR-200c-3p
- hsa-miR-216a-3p
- hsa-miR-2277-3p
- hsa-miR-26b-5p
- hsa-miR-3120-3p
- hsa-miR-3185
- hsa-miR-3190-3p
- hsa-miR-335-5p
- hsa-miR-3681-3p
- hsa-miR-4433b-3p
- hsa-miR-542-3p
- hsa-miR-6077
- hsa-miR-6770-5p
- hsa-miR-7-5p
- hsa-miR-7854-3p
